# positive regulation of T cell cytokine production

Organism: Macaca mulatta
Source: Gene Ontology annotations
Aspect: biological process
Evidence codes: IEA electronic annotation

Any process that activates or increases the frequency, rate, or extent of T cell cytokine production.

Genes annotated directly: involved in, IEA (7):
- B2M (beta-2-microglobulin)
- CD7 (CD7 molecule)
- FZD5 (frizzled class receptor 5)
- MALT1 (MALT1 paracaspase)
- MAP3K7 (mitogen-activated protein kinase kinase kinase 7)
- TRAF2 (TNF receptor associated factor 2)
- TRAF6 (TNF receptor associated factor 6)

Further genes annotated to more specific terms (11):
NLRP3 DENND1B CD81 IL1R1 RSAD2 PRKCZ IL18R1 IL18 IL4 IL1B TBX21

Identifier: GO:0002726
Synonyms: positive regulation of T lymphocyte cytokine production; positive regulation of T-cell cytokine production; positive regulation of T-lymphocyte cytokine production; up regulation of T cell cytokine production; up-regulation of T cell cytokine production; upregulation of T cell cytokine production
Parent terms: is a positive regulation of T cell mediated immunity; is a positive regulation of cytokine production involved in immune response; is a regulation of T cell cytokine production
Regulates: positively regulates T cell cytokine production
Child terms with annotated genes: positive regulation of T-helper 2 cell cytokine production (6); positive regulation of T-helper 1 cell cytokine production (5)
